17533364-TableS3
Homo sapiens, Harmonizome dataset GeneSigDB Published Gene Signatures

Study: PMID:17533364
Link: http://genesigdb.org/genesigdb/signaturedetail.jsp?signatureId=17533364-TableS3
Set type: PubMedID
Association: gene-PubMedID associations by PubMedID of publication reporting gene signature
Measurement: association by data aggregation

Genes (341):
AASDHPPT, ABCG4, ACAD8, ACAT1, ACRV1, ACVR2B, ADGRA3, AFAP1, ALG8, ALG9, ALKBH8, AMOTL1, ANAPC15, ANKRD28, ANKRD49, APEH, APLP2, ARCN1, ARHGAP1, ARHGAP32, ARHGEF12, ARHGEF17, ARIH2, ARL8B, ARRB1,
ASPNAT, ASRGL1, ATG16L2, ATG7, ATM, ATP5ME, ATP5MG, ATXN7, AZI2, BACE1, BAD, BAP1, BCO2, BEND4, BIRC2, BKGD, BLOC1S4, BOD1L1, BTD, BUD13, C11orf71, C2CD3, CACNA1D, CADM1, CAPN7,
CBL, CC2D2A, CCDC12, CCDC174, CCDC66, CCDC82, CCDC85B, CDC25A, CDON, CENATAC, CEP295, CEP57, CFAP68, CHEK1, CHL1, CHORDC1, CLASP2, CLNS1A, CLPB, CMTM6, CMTM8, CNOT10, CNTN4, COA4, CPEB2,
CPLX1, CRBN, CREBZF, CRIPAK, CRMP1, CTBP1, CTDSPL, CTNNB1, CUL5, CWC15, CWF19L2, CYTL1, DALRD3, DCAF1, DCAF16, DCUN1D5, DDX10, DGAT2, DHX15, DHX30, DLAT, DPAGT1, DPF2, DYNC1LI1, DYNC2H1,
EDEM1, EED, EI24, EIF1B, ELP6, EMSY, EPM2AIP1, FADS3, FAM168A, FAM193A, FAM76B, FANCD2, FCHSD2, FDX1, FDXACB1, FEZ1, FGD5, FOXP1, FOXRED1, FRYL, FTH1, FUT4, FYCO1, FYRD1, GAK,
GLB1L2, GLB1L3, GLT8D1, GNL3, GOLGA4, GRIA4, GRPEL1, H2AX, HAUS3, HIKESHI, HINFP, HMBS, HYAL2, HYLS1, HYOU1, IFT46, IL17RD, IMPDH2, INTS4, IQSEC1, JAGN1, JAM3, JRKL, KDM4D, KIAA1143,
KIF15, KMT2A, KRABD1, LAMTOR1, LAP3, LARS2, LETM1, LIMD1, LRRFIP2, LRRN1, LRTOMT, LSM3, LTO1, LYAR, MAEA, ME3, MED17, MED28, METTL6, MIR1226, MKRN2, MLH1, MRE11, MRFAP1, MRFAP1L1,
MRPL48, MRPS25, MSANTD2, MSANTD4, MTMR14, MTMR2, MYRIP, NAALAD2, NARS2, NCAM1, NCAPD3, NCAPG, NDUFAF3, NDUFC2, NEAT1, NEK4, NELFA, NFRKB, NGLY1, NKAPD1, NKTR, NME6, NOP14, NPAT, NR2C2,
NSD2, NUMA1, NUP210, OGG1, OXSR1, PAAF1, PACRGL, PAK1, PANX1, PBRM1, PCF11, PCGF3, PDCD6IP, PGM2, PI4K2B, PICALM, PIGG, PLAAT3, POLD3, PPME1, PPP1CA, PRDM10, PRKAR2A, PTS, PUS3,
QARS, QRICH1, RAB30, RAB5A, RAB6A, RAD18, RAF1, RBM15B, RBM6, RBM7, RBMS3, RBPJ, RBSN, RDX, RELL1, RGS12, RHOA, RNF169, RNF214, RNF26, RNF4, RPL15, RPS25, RPS3, RPUSD4,
RSF1, SATB1, SC5D, SCAP, SDHD, SEC22C, SETD2, SETD5, SETMAR, SH3BP2, SHISA3, SHISA5, SIDT2, SIK3, SLAIN2, SLBP, SLC30A9, SLC35F2, SLC37A4, SLC4A7, SLC75A1, SMARCC1, SMIM20, SNORA32, SNORA7A,
SNORD14C, SNORD14E, SNORD22, SNX19, SPCS2, SRSF8, SS18L2, STIMATE, STT3A, STT3B, SYT7, TACC3, TADA3, TAF1D, TAF6L, TATDN2, TBC1D1, TBC1D14, TBC1D5, TBCEL, TENM4, TEX264, THAP12, THUMPD3, THYN1,
TIMM8B, TKT, TLCD5, TMEM115, TMEM123, TMEM126A, TMEM126B, TMEM135, TMEM175, TMEM218, TMEM25, TMEM43, TOP2B, TPCN2, TRAK1, TREX1, TSKU, TUSC2, UBE2E1, UBE4A, UBP1, UGDH, USP28, USP4, UVRAG,
VGLL4, VHL, VPS26B, WDR48, WDR6, ZBTB44, ZC3H12C, ZKSCAN7, ZNF202, ZNF445, ZNF502, ZNF589, ZNF621, ZNF721, ZPR1, ZPR1P1
